Kinase: ROCK2 (Rho associated coiled-coil containing protein kinase 2)
Species: Homo sapiens
Database: PTMsigDB
Category: kinase substrate sites curated by PhosphoSitePlus

Substrates and sites (17):
- APP (amyloid beta precursor protein): T654
- PPP1R14B (protein phosphatase 1 regulatory inhibitor subunit 14B): T57
- LIMK2 (LIM domain kinase 2): T505
- SLC9A1 (solute carrier family 9 member A1): T653
- SORL1 (sortilin related receptor 1): S2206
- DAB2 (DAB adaptor protein 2): S723
- CNN3 (calponin 3): S293
- DPYSL2 (dihydropyrimidinase like 2): T555
- PPP1R14A (protein phosphatase 1 regulatory inhibitor subunit 14A): T38
- MYL2 (myosin light chain 2): S15
- BACE1 (beta-secretase 1): S498
- NFATC1 (nuclear factor of activated T cells 1): S241
- PPP1R12A (protein phosphatase 1 regulatory subunit 12A): T696
- SH3GL2 (SH3 domain containing GRB2 like 2, endophilin A1): T14
- NCF1 (neutrophil cytosolic factor 1): S345
- EEF1A1 (eukaryotic translation elongation factor 1 alpha 1): T432
- ROCK2 (Rho associated coiled-coil containing protein kinase 2): S1374; S1366; S1379
